Organism: Canis lupus familiaris
Source: Gene Ontology annotations
Aspect: biological process
Evidence codes: IEA electronic annotation

Genes annotated directly (3):
- RAB24 (RAB24, member RAS oncogene family): involved in, IEA
- SYCP2 (synaptonemal complex protein 2): involved in, IEA
- SYCP2L (synaptonemal complex protein 2 like): involved in, IEA

Further genes annotated to more specific terms (102):
- FIRRM (FIGNL1 interacting regulator of recombination and mitosis)
- A0A8I3P6F9
- KCTD19 (potassium channel tetramerization domain containing 19)
- SLC25A31 (solute carrier family 25 member 31)
- NDC80 (NDC80 kinetochore complex component)
- WEE2 (WEE2 oocyte meiosis inhibiting kinase)
- RAD51 (RAD51 recombinase)
- TDRD9 (tudor domain containing 9)
- RAD54B (RAD54 homolog B)
- C14orf39
- EME1 (essential meiotic structure-specific endonuclease 1)
- SGO1 (shugoshin 1)
- SPO11 (SPO11 initiator of meiotic double strand breaks)
- RPL10L (ribosomal protein L10 like)
- MEIKIN (meiotic kinetochore factor)
- TERB1 (telomere repeat binding bouquet formation protein 1)
- MUS81 (MUS81 structure-specific endonuclease subunit)
- HORMAD2 (HORMA domain containing 2)
- RAD51C (RAD51 paralog C)
- SYCE3 (synaptonemal complex central element protein 3)
- BRME1 (break repair meiotic recombinase recruitment factor 1)
- SUN1 (Sad1 and UNC84 domain containing 1)
- NUF2 (NUF2 component of NDC80 kinetochore complex)
- HORMAD1 (HORMA domain containing 1)
- MAEL (maelstrom spermatogenic transposon silencer)
- CCNB1IP1 (cyclin B1 interacting protein 1)
- SHCBP1L (SHC binding and spindle associated 1 like)
- FOXJ2 (forkhead box J2)
- ESPL1 (extra spindle pole bodies like 1, separase)
- ERCC4 (ERCC excision repair 4, endonuclease catalytic subunit)
- ZNF541 (zinc finger protein 541)
- MSH4 (mutS homolog 4)
- MEIOB (meiosis specific with OB-fold)
- ING2 (inhibitor of growth family member 2)
- CENPC (centromere protein C)
- ZSWIM7 (zinc finger SWIM-type containing 7)
- DDB1 (damage specific DNA binding protein 1)
- SGO2 (shugoshin 2)
- PTEN (phosphatase and tensin homolog)
- ATM (ATM serine/threonine kinase)
- MSH5 (mutS homolog 5)
- TDRKH (tudor and KH domain containing)
- BAG6 (BAG cochaperone 6)
- FANCD2 (FA complementation group D2)
- SYCP1 (synaptonemal complex protein 1)
- FIGNL1 (fidgetin like 1)
- RNF212B (ring finger protein 212B)
- PTTG1 (PTTG1 regulator of sister chromatid separation, securin)
- TEX14 (testis expressed 14, intercellular bridge forming factor)
- RNF212 (ring finger protein 212)
- HFM1 (helicase for meiosis 1)
- RAD54L (RAD54 like)
- A0A8I3NB52
- TOP2A (DNA topoisomerase II alpha)
- DMC1 (DNA meiotic recombinase 1)
- DNMT3L (DNA methyltransferase 3 like)
- SPIRE2 (spire type actin nucleation factor 2)
- FANCM (FA complementation group M)
- SLX4 (SLX4 structure-specific endonuclease subunit)
- TOP2B (DNA topoisomerase II beta)
- MEI1 (meiotic double-stranded break formation protein 1)
- SPIRE1 (spire type actin nucleation factor 1)
- ASZ1 (ankyrin repeat, SAM and basic leucine zipper domain containing 1)
- KASH5 (KASH domain containing 5)
- HSF5 (heat shock transcription factor 5)
- GSK3B (glycogen synthase kinase 3 beta)
- TEX12 (testis expressed 12)
- BRDT (bromodomain testis associated)
- LOC119863904 (zinc finger and SCAN domain-containing protein 21-like)
- TEX15 (testis expressed 15, meiosis and synapsis associated)
- TRIP13 (thyroid hormone receptor interactor 13)
- C1orf146
- RBM46 (RNA binding motif protein 46)
- ZCWPW1 (zinc finger CW-type and PWWP domain containing 1)
- KNL1 (kinetochore scaffold 1)
- ANKLE1 (ankyrin repeat and LEM domain containing 1)
- M1AP (meiosis 1 associated protein)
- TERB2 (telomere repeat binding bouquet formation protein 2)
- FOXJ3 (forkhead box J3)
- MARF1 (meiosis regulator and mRNA stability factor 1)
- SPATA22 (spermatogenesis associated 22)
- MEI4 (meiotic double-stranded break formation protein 4)
- CENPS (centromere protein S)
- IHO1 (interactor of HORMAD1 1)
- SYCE2 (synaptonemal complex central element protein 2)
- CENPX (centromere protein X)
- MEIOC (meiosis specific with coiled-coil domain)
- CNTD1 (cyclin N-terminal domain containing 1)
- BCL2L11 (BCL2 like 11)
- LOC100684931
- SYCE1 (synaptonemal complex central element protein 1)
- RAD51D (RAD51 paralog D)
- PSMC3IP (PSMC3 interacting protein)
- TEX11 (testis expressed 11)
- WASHC5 (WASH complex subunit 5)
- FBXO47 (F-box protein 47)
- DCAF13 (DDB1 and CUL4 associated factor 13)
- SYCE1L (synaptonemal complex central element protein 1 like)
- A0A8I3N126
- BRIP1 (BRCA1 interacting helicase 1)
- INCENP (inner centromere protein)
- SNRNP200 (small nuclear ribonucleoprotein U5 subunit 200)

GO term: meiotic nuclear division
One of the two nuclear divisions that occur as part of the meiotic cell cycle.
Identifier: GO:0140013
Synonyms: meiosis
Parent terms: is a nuclear division; is a meiotic cell cycle process
Child terms with annotated genes: meiosis I (80); male meiotic nuclear division (27); female meiotic nuclear division (15); meiotic chromosome segregation (44); meiotic spindle midzone assembly (1)
